PCNA-p21 complex (GO:0070557)
Mus musculus, miEAA, GO Annotations indirect mature

microRNAs (7):
- mmu-miR-10b-5p
- mmu-miR-291a-3p
- mmu-miR-291b-3p
- mmu-miR-294-3p
- mmu-miR-295-3p
- mmu-miR-302d-3p
- mmu-miR-376a-3p
